Organism: Sus scrofa
Source: Gene Ontology annotations
Aspect: biological process
Evidence codes: IEA electronic annotation

Genes annotated directly (1):
- ELF4 (E74 like ETS transcription factor 4): involved in, IEA

GO term: NK T cell proliferation
The expansion of a NK T cell population by cell division.
Identifier: GO:0001866
Synonyms: natural killer T cell proliferation; natural T cell proliferation; NK T lymphocyte proliferation; NK T-cell proliferation; NK T-lymphocyte proliferation; NKT cell proliferation
Parent terms: is a alpha-beta T cell proliferation; is a NK T cell activation
